Organism: Drosophila melanogaster
Source: Gene Ontology annotations
Aspect: biological process
Evidence codes: IDA direct assay; IEA electronic annotation

Genes annotated directly (3):
- capu (cappuccino): involved in, IDA PMID:16518391; IEA
- dia (diaphanous): involved in, IDA PMID:23424199
- spir (spire): involved in, IDA PMID:16518391; IEA

Further genes annotated to more specific terms (11):
Arpc5, WASp, SCAR, Arp3, Arpc1, Arpc3A, wash, Arp2, Arpc3B, Arpc4, Arpc2

GO term: actin nucleation
The initial step in the formation of an actin filament, in which actin monomers combine to form a new filament. Nucleation is slow relative to the subsequent addition of more monomers to extend the filament.
Identifier: GO:0045010
Synonyms: actin filament nucleation
Parent terms: is a actin filament organization
Child terms with annotated genes: Arp2/3 complex-mediated actin nucleation (11)
